# Urocanic aciduria

Organism: Homo sapiens
Source: Orphanet rare diseases and associated genes

A rare histidine metabolism disorder characterized by urocanic aciduria and other variable manifestations including intellectual deficit and intermittent ataxia.

Associated genes (1):
- UROC1 (urocanate hydratase 1): disease-causing germline mutation(s), PMID:19304569

Identifier: ORPHA:210128
Parent terms: is a Disorder of histidine metabolism; is a Neurometabolic disease
